GO term: ATP-dependent protein folding chaperone
Species: Dictyostelium discoideum
Database: Gene Ontology annotations
Description: Binding to a protein or a protein-containing complex to assist the protein folding process, driven by ATP hydrolysis.
Identifier: GO:0140662
Parent terms: is a protein folding chaperone; is a ATP-dependent activity
Aspect: molecular function
Evidence codes: IEA electronic annotation

Genes annotated directly: enables, IEA (20):
cct2, cct3, cct4, cct5, cct6, cct7, cct8, DDB_G0268902, DDB_G0269736, DDB_G0271296, DDB_G0275109, DDB_G0275595, DDB_G0280227, DDB_G0281527, DDB_G0284247, grp94, hspA, hspD, tcp1, trap1
